# Gamma delta(γδ) T cell, Breast, Triple-negative breast cancer

Organism: Homo sapiens
Source: CellMarker 2.0
Tissue: Breast
Condition: Triple-negative breast cancer

Marker genes (1):
- TCRγδ: experiment (PMID 32285442)

Cell Ontology: CL:0000798
Papers: Development and validation of a stromal immune phenotype classifier for predicting immune activity and prognosis in triple-negative breast cancer. International journal of cancer 2020 (PMID 32285442)
